# positive regulation of transporter activity

Organism: Homo sapiens
Source: miEAA, miRPathDB GO Biological process mature

microRNAs (1):
- hsa-miR-4260
